negative regulation of neuron projection regeneration (GO:0070571)
Caenorhabditis elegans, WormEnrichr library Coexpression Predicted GO Biological Process 2018

Set type: genes predicted for the term from their co-expression with genes already linked to it

Genes (200):
elks-1 tol-1 ceh-48 cpna-5 daf-3 gcy-8 vps-50 unc-25 unc-33 ptp-3 rbf-1 unc-6 unc-16 gcy-22 atgp-1 exc-5 sma-1 cmk-1 tbc-18 kpc-1 cha-1 lin-17 zfh-2 marc-5 frm-3
qui-1 ldb-1 egl-19 rgs-1 dop-2 let-526 aex-3 rbc-1 F47G4.4 mec-1 lrch-1 ceh-24 che-2 sma-9 syg-1 unc-31 gar-3 unc-86 unc-73 cam-1 unc-5 syg-2 F10E7.9 M03C11.1 set-16
glc-3 unc-41 unc-104 pac-1 tbc-8 twk-39 unc-44 sad-1 egl-30 snn-1 abts-3 lgc-56 lgc-39 ubc-17 sax-3 rab-3 ida-1 dep-1 lad-2 daf-4 apa-2 dgk-1 lin-59 egl-8 ten-1
efn-4 zfp-1 shn-1 cdh-4 unc-26 unc-77 vab-3 Y67D8C.9 nsf-1 toca-1 unc-63 unc-70 unc-18 flp-1 tbc-16 glr-1 grk-2 lin-14 B0198.3 hst-3.2 lrp-2 ckr-2 rimb-1 nca-2 ccb-1
slo-1 syd-2 magi-1 osm-1 lim-4 daf-5 unc-36 plc-1 tag-180 bug-1 nab-1 ptl-1 acy-1 stn-1 madd-2 rab-28 egl-10 exc-7 unc-68 che-3 lin-2 gar-2 klc-2 mab-20 fmi-1
unc-80 acy-2 cgef-1 cca-1 unc-7 unc-40 lron-14 cdka-1 smp-1 tyra-3 ckk-1 unc-103 unc-119 cfi-1 ncx-4 dyn-1 ceh-44 jac-1 lrk-1 gbb-2 unc-13 vab-1 mrck-1 dys-1 dyf-2
egl-2 cbp-1 snf-1 rrc-1 sax-7 cls-3 sol-1 mel-11 trk-1 daf-19 lgl-1 jph-1 unc-9 ceh-6 syd-1 unc-14 unc-79 plx-1 pag-3 cdh-3 tub-1 spc-1 zag-1 che-12 olrn-1
pros-1 snx-27 crb-1 cnt-2 zoo-1 egl-27 unc-53 unc-2 jmjd-3.1 madd-4 unc-10 sup-37 eat-4 amt-3 gpa-7 mapk-15 gbb-1 mgl-3 dop-5 grdn-1 daf-37 plx-2 ttx-1 ddr-1 npr-16
